# regulation of membrane repolarization

Organism: Sus scrofa
Source: Gene Ontology annotations
Aspect: biological process
Evidence codes: IBA biological aspect of ancestor; IEA electronic annotation

Any process that modulates the establishment or extent of a membrane potential in the polarizing direction towards the resting potential, usually from positive to negative.

Genes annotated directly (1):
- AKAP6 (A-kinase anchoring protein 6): involved in, IBA; IEA

Genes annotated directly: involved in, IEA (8):
KCNQ1, KCNH2, KCNJ2, KCNE5, AKAP9, KCNE2, CASQ2, NEDD4L

Further genes annotated to more specific terms (9):
- ANK2 (ankyrin 2)
- CACNA2D1 (calcium voltage-gated channel auxiliary subunit alpha2delta 1)
- CAV3 (caveolin 3)
- CDK5RAP1 (CDK5 regulatory subunit associated protein 1)
- KCNE1 (potassium voltage-gated channel subfamily E regulatory subunit 1)
- KCNE4 (potassium voltage-gated channel subfamily E regulatory subunit 4)
- NPPA (natriuretic peptide A)
- RNF207 (ring finger protein 207)
- SCN4B (sodium voltage-gated channel beta subunit 4)

Identifier: GO:0060306
Parent terms: is a regulation of membrane potential; is a regulation of biological process
Regulates: regulates membrane repolarization
Child terms with annotated genes: regulation of membrane repolarization during action potential (2); regulation of cardiac muscle cell membrane repolarization (15)
